carbohydrate binding
Xenopus tropicalis, Gene Ontology annotations

Binding to a carbohydrate, which includes monosaccharides, oligosaccharides and polysaccharides as well as substances derived from monosaccharides by reduction of the carbonyl group (alditols), by oxidation of one or more hydroxy groups to afford the corresponding aldehydes, ketones, or carboxylic acids, or by replacement of one or more hydroxy group(s) by a hydrogen atom. Cyclitols are generally not regarded as carbohydrates.

Identifier: GO:0030246
Synonyms: sugar binding
Parent terms: is a binding
Child terms with annotated genes: polysaccharide binding (16); monosaccharide binding (56); oligosaccharide binding (15)
Aspect: molecular function
Evidence codes: IBA biological aspect of ancestor; IEA electronic annotation

Genes annotated directly: enables, IEA (41):
- man2a2 (mannosidase, alpha, class 2A, member 2)
- gpcpd1 (glycerophosphocholine phosphodiesterase 1)
- adgrl3 (adhesion G protein-coupled receptor L3)
- mlec (malectin)
- fam3b (FAM3 metabolism regulating signaling molecule B)
- lgals1.2 (lectin, galactoside-binding, soluble, 1, gene 2)
- stbd1 (starch binding domain 1)
- fam3d (FAM3 metabolism regulating signaling molecule D gene 1)
- gaa (alpha glucosidase)
- XB5960368 (provisional ortholog of eva-1 homolog C)
- lgals3 (lectin, galactoside-binding, soluble, 3)
- lgals1 (lectin, galactoside-binding, soluble, 1, gene 1)
- lgals9.2 (galectin 9 gene 2)
- erlec1 (endoplasmic reticulum lectin 1)
- man2b1 (mannosidase, alpha, class 2B, member 1)
- ganab (glucosidase II alpha subunit)
- adgrl1 (adhesion G protein-coupled receptor L1)
- lgals1.4 (lectin, galactoside-binding, soluble, 1, gene 4)
- si (sucrase-isomaltase)
- LOC100491930 (cell surface hyaluronidase)
- fam3c (FAM3 metabolism regulating signaling molecule C)
- LOC116406955 (galectin-3-like)
- cemip (cell migration inducing hyaluronidase 1)
- pomgnt1 (protein O-linked mannose N-acetylglucosaminyltransferase 1 (beta 1,2-))
- man2c1 (mannosidase, alpha, class 2C, member 1)
- galm (galactose mutarotase (aldose 1-epimerase))
- ganc (glucosidase alpha, neutral C)
- adgrl2 (adhesion G protein-coupled receptor L2)
- man2b2 (mannosidase, alpha, class 2B, member 2)
- nomo3 (NODAL modulator 3)
- man2a1 (mannosidase, alpha, class 2A, member 1)
- os9 (osteosarcoma amplified 9, endoplasmic reticulum lectin)
- lgals1.3 (lectin, galactoside-binding, soluble, 1, gene 3)
- LOC100496148 (galectin-4)
- fam3a (FAM3 metabolism regulating signaling molecule A)
- eva1c (eva-1 homolog C)
- cemip2 (cell migration inducing hyaluronidase 2)
- epm2a (epilepsy, progressive myoclonus type 2A, Lafora disease (laforin))
- fam3d.2 (FAM3 metabolism regulating signaling molecule D gene 2)
- pkd1l2 (polycystin 1 like 2 (gene/pseudogene))
- eva1a (eva-1 homolog A)

Genes annotated directly: enables, IEA; IBA (11):
- grifin (galectin-related inter-fiber protein)
- lgals8 (lectin, galactoside binding soluble 8)
- lgalsl (lectin, galactoside-binding-like)
- lgals4 (lectin, galactoside-binding, soluble, 4, gene 1)
- lgals2 (lectin, galactoside binding soluble 2)
- lgals9b (galectin 9B)
- lgals9c (lectin, galactoside-binding, soluble, 9C)
- lgals12 (galectin 12)
- lgals4.2 (lectin, galactoside-binding, soluble, 4, gene 2)
- LOC100492008 (galectin-related protein-like)
- lgals9 (galectin 9)

Genes annotated directly: enables, IBA (4):
- gusb (glucuronidase beta)
- LOC116412330
- LOC116409657 (asialoglycoprotein receptor 2-like)
- LOC105945375

Further genes annotated to more specific terms (80):
- alpk1 (alpha kinase 1)
- cgl.2 (egg cortical granule lectin gene 2)
- chid1 (chitinase domain containing 1)
- cplx3 (complexin 3)
- egln1 (egl-9 family hypoxia-inducible factor 1)
- egln2 (egl-9 family hypoxia-inducible factor 2)
- egln3 (egl-9 family hypoxia-inducible factor 3)
- endou (endonuclease, poly(U) specific)
- enpp1 (ectonucleotide pyrophosphatase/phosphodiesterase 1)
- enpp2 (ectonucleotide pyrophosphatase/phosphodiesterase 2)
- fucol-e.2 (fucolectin-e, gene 2)
- fucolectin-e (epidermal fucolectin)
- gck (glucokinase (hexokinase 4))
- gpi (glucose-6-phosphate isomerase)
- hk1 (hexokinase 1)
- hk3 (hexokinase 3)
- hkdc1 (hexokinase domain containing 1)
- hkdc1l (hexokinase domain containing 1 like)
- igf2r (insulin like growth factor 2 receptor)
- itln1 (intelectin 1)
- itln1al (intelectin-1a-like)
- itln2 (intelectin 2)
- lman1 (lectin, mannose binding 1)
- lman2 (lectin, mannose-binding 2)
- lman2l (lectin, mannose-binding 2-like)
- LOC100127565 (uncharacterized LOC100127565)
- LOC100127857 (uncharacterized LOC100127857)
- LOC100485079 (intelectin-1)
- LOC100486900 (protein phosphatase 1 regulatory subunit 3D)
- LOC100490049 (uncharacterized LOC100490049)
- LOC100492280 (prolyl 4-hydroxylase subunit alpha-1)
- LOC100492955 (hexokinase-2)
- LOC100493719 (fucolectin-4)
- LOC100493885 (fucolectin like 3)
- LOC100498436 (uncharacterized LOC100498436)
- LOC101732154 (intelectin-2)
- LOC101733552 (fucolectin-4-like)
- LOC101733740 (prolyl 3-hydroxylase 1-like)
- LOC101734514 (prolyl 3-hydroxylase 1-like)
- LOC101734646 (prolyl 3-hydroxylase 1-like)
- LOC105945914 (prolyl 3-hydroxylase 1-like)
- LOC105947605 (pentraxin fusion protein)
- LOC116410804 (fucolectin like 1)
- LOC116411481 (fucolectin-3-like)
- LOC116411514 (fucolectin-1-like)
- LOC116411568 (pentraxin fusion protein-like)
- LOC733482 (novel protein similar to fucolectin)
- LOC733712 (novel protein similar to X-epilectin)
- loxl2 (lysyl oxidase like 2)
- ogfod1 (2-oxoglutarate and iron dependent oxygenase domain containing 1)
- ogfod2 (2-oxoglutarate and iron dependent oxygenase domain containing 2)
- ogfod3 (2-oxoglutarate and iron-dependent oxygenase domain containing 3)
- p3h1 (prolyl 3-hydroxylase 1)
- p3h2 (prolyl 3-hydroxylase 2)
- p3h3 (prolyl 3-hydroxylase 3)
- p4ha1 (prolyl 4-hydroxylase, alpha polypeptide 1)
- p4ha2 (prolyl 4-hydroxylase, alpha polypeptide 2)
- p4ha3 (prolyl 4-hydroxylase subunit alpha 3)
- p4htm (prolyl 4-hydroxylase, transmembrane (endoplasmic reticulum))
- plod1 (procollagen-lysine, 2-oxoglutarate 5-dioxygenase 1)
- plod2 (procollagen-lysine, 2-oxoglutarate 5-dioxygenase 2)
- plod3 (procollagen-lysine, 2-oxoglutarate 5-dioxygenase 3)
- ppp1r3a (protein phosphatase 1 regulatory subunit 3A)
- ppp1r3b (protein phosphatase 1 regulatory subunit 3B)
- ppp1r3c (protein phosphatase 1, regulatory (inhibitor) subunit 3C gene 1)
- ppp1r3c.2 (protein phosphatase 1 regulatory subunit 3C gene 2)
- ppp1r3d (protein phosphatase 1 regulatory subunit 3D)
- ppp1r3e (protein phosphatase 1 regulatory subunit 3E)
- ppp1r3g (protein phosphatase 1 regulatory subunit 3G)
- prg4 (proteoglycan 4)
- ptx (pentraxin)
- selp (selectin P)
- vtn (vitronectin)
- XB5767169 (novel protein similar to X-epilectin)
- XB5774338 (uncharacterized XB5774338)
- XB5842389 (uncharacterized XB5842389)
- XB5892895 (uncharacterized XB5892895)
- XB5899551 (uncharacterized XB5899551)
- XB5899797 (novel protein similar to X-epilectin)
- XB5953580 (uncharacterized XB5953580)
